Organism: Homo sapiens
Source: ChEA3 tissue library, adipose
Content: genes co-expressed with the factor in samples of this tissue

Co-expressed genes (300):
ALOX12B, CYP2A7, GRHL3, SDR9C7, ALOXE3, CRYBG2, RP11-959F10.5, AC006026.9, AC010894.4, MYH13, PPP1R3A, DNAJC8P1, KRT15, ATP2A1, KRT17P3, SOX1, RP11-220H4.6, KLK13, PPIAP31, RP11-96J19.1, KRT73, KRT17P2, MYH6, SFN, RP11-555H23.1,
KRT8P40, RP11-352B15.5, RP11-716A19.3, RP11-142L4.2, DPP3P1, KRT8P20, RP11-342M1.6, MYL3, RP11-12M9.4, CTD-2643K12.1, KRT17P1, LCE4A, FARSBP1, MYH4, LIPK, RP1-52J10.9, KRT74, ACTG1P12, LCE1D, RP1-43O17.1, GJA6P, KRT13, LCE1A, LCE2D, LCE5A,
KRT76, KRT8P11, LCE2B, LCE1C, LORICRIN, LCE1B, RP11-12M9.3, LCE1F, SERPINB12, KRT75, CNFN, ITGB1BP2, MYH8, KRT8P13, KRT32, RP11-37J13.1, KRT6B, HNRNPA1P51, RP1-144F13.4, RP11-397E7.2, ABCA12, LCE1E, KRT4, RP11-120B7.1, AC087499.5,
CSRP3, RP4-654C18.1, PSAT1P2, ARL4AP1, XKRX, VDAC1P3, GSTA5, SULT1D1P, TNNI3, APOBEC2, CHCHD3P1, GAPDHP44, CHCHD3P3, RP11-697E2.7, CACYBPP2, ACTN3, KRT89P, TNNC2, DHRS7C, MYH7, SDHDP2, SERPINB5, RP13-313G19.2, RP11-561N12.1, AP000619.6,
BARX2, ZFYVE9P2, KRT78, BUB1B-PAK6, AC005014.5, TMPRSS13, FDPSP1, SOX21, AP000593.5, RCC2P4, NPM1P50, SOX2, ALDOAP1, NPM1P37, MYL7, RP3-352A20.1, RP11-747H12.4, KRT2, IMPDH1P4, HMGB3P27, CTB-23I7.2, RP11-516A11.1, KASH5, VDAC1P2, AC005077.7,
GAPDHP65, FABP3P2, RAB1C, PRR13P4, GAPDHP63, VSIG8, KRT19, RP11-361M4.1, CAPNS2, EFL1P1, KRT27, RP11-293D9.2, API5P1, RPL31P35, COPS5P1, CYCSP1, RP5-1053E7.3, RP1-101G11.2, IPPKP1, MYH1, ALDOAP2, RP11-758G22.1, MTCO1P24, BPIFC, RP11-12P19.2,
RP11-322A17.1, DPP3P2, GAS2L1P2, CCDC33, RP11-467N20.7, NMD3P1, DSC1, MYT1, ACTA1, RP11-744H18.1, THUMPD3P1, KRT18P33, RP1-261D10.1, IGBP1P3, GMFBP1, RP3-426I6.2, NECTIN4, GAPDHP37, RP11-672L10.5, CYCSP38, UBE2D3P2, GAPDHP51, RP3-507I15.1, CTD-2544L4.1, TNNI2,
RP11-44N17.1, FNDC9, FOXN3P1, TLK1P1, RAD17P1, RP11-190A12.7, RPL15P1, WIF1, RPS4XP20, VDAC1P11, CH17-125A10.1, RP11-30K9.7, RP11-215G15.4, UBE2NL, GK2, HMGA1P6, RP11-344H11.5, RP11-438O11.1, NDUFB9P2, RPS7P11, HNRNPA1P74, CERS3, RP11-434I12.5, RP11-524L6.2, NUTF2P7,
RP11-109P14.2, POF1B, AC104131.1, CTC-260E6.2, KRT18P29, DNAJC19P9, RP11-267D19.2, ZFAND6P1, CTB-52I2.4, DNAJB1P1, PA2G4P1, FAF2P1, OTOP3, HSPE1P6, OR7E162P, KCNMB2, CTA-714B7.4, AC092569.2, RP11-967K21.2, PCGF7P, EEF1A1P12, NPM1P49, NAP1L1P2, ANP32BP3, GAPDHP29,
RP11-42D20.1, RP4-570O12.2, IPO7P2, CASQ1, RP4-785G19.2, HMGB3P13, RP11-411B10.5, PKMP1, PPP1R12BP1, RP11-274J2.1, AFG3L2P1, DNAH3, SMARCE1P1, CTAGE12P, TNRC18P2, RP11-388B24.4, RP11-325O24.2, RP6-99M1.1, SLC26A9, ANP32BP1, ZEB2P1, GAPDHP41, COX6CP16, AC092573.2, CTAGE10P,
RP11-73B8.2, RP11-109P14.8, NUFIP1P1, RPLP0P11, RP11-553L6.3, RP11-429H5.1, RPL36AP21, BMI1P1, ALDH7A1P3, RPL7AP38, CKM, RP11-92C4.4, AC000077.2, WWP1P1, AC104651.2, EEF1A1P24, VDAC1P5, RPL7P5, RP11-409C19.2, PARP1P1, CKAP2P1, PRMT1P1, TCEA1P3, SNRPCP10, GOT2P3,
ENSAP2, RPL4P2, HSPD1P2, RPS4XP6, ABCD1P5, RP11-12A20.7, MYH2, EIF5AP4, EEF1GP3, EEF1A1P16, RP11-347C18.1, RP11-629O4.1, ATP5PBP7, RP11-538P18.1, SETP3, DRC7, POLD2P1, PMPCAP1, RP11-164H5.1, RPL4P3, PAICSP2, RP11-718B12.1, COP1P1, WNT7A, SUCLA2P3

Transcription factor: SOX14 (SRY-box transcription factor 14)
